microRNA set: positive regulation of brown fat cell differentiation (GO:0090336)
Species: Homo sapiens
Database: miEAA, GO Annotations indirect mature

microRNAs (459):
hsa-miR-320e, hsa-miR-16-1-3p, hsa-miR-144-3p, hsa-miR-4720-5p, hsa-miR-20a-3p, hsa-miR-19a-3p, hsa-miR-4653-5p, hsa-miR-4770, hsa-miR-671-5p, hsa-miR-98-3p, hsa-let-7b-5p, hsa-miR-6751-5p, hsa-miR-4650-5p, hsa-miR-124-3p, hsa-miR-4507, hsa-miR-6835-3p, hsa-miR-1233-5p, hsa-miR-181a-5p, hsa-miR-4789-5p, hsa-miR-5094, hsa-miR-4772-3p, hsa-miR-497-5p, hsa-miR-224-3p, hsa-miR-33b-5p, hsa-miR-500b-5p,
hsa-miR-655-5p, hsa-miR-514b-3p, hsa-miR-30d-5p, hsa-miR-3619-5p, hsa-miR-548t-3p, hsa-miR-517a-3p, hsa-miR-548x-5p, hsa-miR-548g-3p, hsa-miR-4651, hsa-miR-199a-3p, hsa-miR-4761-3p, hsa-miR-3671, hsa-miR-4695-3p, hsa-miR-548aj-3p, hsa-miR-4281, hsa-miR-4447, hsa-miR-597-3p, hsa-let-7f-1-3p, hsa-miR-345-3p, hsa-miR-3143, hsa-miR-18a-3p, hsa-miR-3156-3p, hsa-miR-3940-5p, hsa-miR-424-5p, hsa-miR-548aw,
hsa-miR-370-3p, hsa-miR-548av-3p, hsa-miR-4720-3p, hsa-miR-5196-5p, hsa-miR-214-3p, hsa-miR-342-3p, hsa-miR-7150, hsa-miR-192-3p, hsa-miR-4747-5p, hsa-miR-4776-5p, hsa-miR-6803-5p, hsa-miR-483-3p, hsa-miR-4799-3p, hsa-miR-1911-3p, hsa-miR-4482-3p, hsa-miR-486-5p, hsa-miR-6782-5p, hsa-miR-3667-3p, hsa-miR-1246, hsa-miR-1275, hsa-miR-125b-5p, hsa-miR-377-5p, hsa-miR-4667-5p, hsa-miR-431-5p, hsa-miR-1972,
hsa-miR-4279, hsa-miR-3179, hsa-miR-130b-3p, hsa-miR-5703, hsa-miR-301b-5p, hsa-miR-5692a, hsa-miR-4700-5p, hsa-miR-149-3p, hsa-miR-5011-5p, hsa-miR-218-5p, hsa-miR-3678-3p, hsa-miR-421, hsa-miR-5007-3p, hsa-miR-7108-3p, hsa-miR-140-3p, hsa-miR-513a-5p, hsa-miR-4766-5p, hsa-miR-558, hsa-miR-670-5p, hsa-miR-577, hsa-miR-6751-3p, hsa-miR-1185-2-3p, hsa-miR-542-3p, hsa-miR-892b, hsa-miR-4635,
hsa-miR-1178-5p, hsa-miR-125a-5p, hsa-miR-6799-3p, hsa-miR-599, hsa-miR-127-5p, hsa-miR-137-3p, hsa-miR-6876-5p, hsa-miR-4319, hsa-miR-4531, hsa-miR-942-5p, hsa-miR-4434, hsa-miR-4530, hsa-miR-15b-5p, hsa-miR-4467, hsa-miR-4632-3p, hsa-miR-6817-3p, hsa-miR-326, hsa-miR-100-3p, hsa-miR-4663, hsa-miR-193b-5p, hsa-miR-6732-3p, hsa-miR-3150b-5p, hsa-miR-511-5p, hsa-miR-2113, hsa-miR-6883-5p,
hsa-miR-6778-5p, hsa-miR-6801-5p, hsa-miR-3668, hsa-miR-3180, hsa-miR-4322, hsa-miR-4709-5p, hsa-miR-4707-3p, hsa-miR-6825-5p, hsa-miR-3065-3p, hsa-miR-1245b-3p, hsa-miR-655-3p, hsa-miR-548aq-3p, hsa-miR-22-3p, hsa-miR-591, hsa-miR-605-5p, hsa-miR-4729, hsa-miR-7160-5p, hsa-miR-199a-5p, hsa-miR-145-5p, hsa-miR-582-5p, hsa-miR-193b-3p, hsa-miR-551b-5p, hsa-miR-129-5p, hsa-miR-329-5p, hsa-miR-301a-3p,
hsa-miR-7110-5p, hsa-miR-4446-5p, hsa-miR-543, hsa-miR-3160-3p, hsa-miR-6788-5p, hsa-miR-6818-3p, hsa-miR-1468-3p, hsa-miR-139-5p, hsa-miR-4732-3p, hsa-miR-548aa, hsa-miR-6806-3p, hsa-miR-4677-5p, hsa-miR-4301, hsa-miR-410-3p, hsa-miR-548c-3p, hsa-miR-4773, hsa-miR-4804-3p, hsa-miR-5702, hsa-miR-6785-5p, hsa-miR-548x-3p, hsa-miR-5100, hsa-miR-6855-5p, hsa-miR-7111-5p, hsa-miR-580-5p, hsa-miR-6816-5p,
hsa-miR-16-5p, hsa-miR-615-3p, hsa-miR-6770-3p, hsa-miR-6873-3p, hsa-miR-6796-5p, hsa-miR-198, hsa-miR-7155-5p, hsa-miR-107, hsa-miR-1185-1-3p, hsa-miR-6129, hsa-miR-548f-5p, hsa-miR-4756-3p, hsa-miR-1229-3p, hsa-miR-4755-5p, hsa-miR-4708-3p, hsa-miR-3936, hsa-miR-3921, hsa-miR-362-5p, hsa-miR-4684-5p, hsa-miR-155-5p, hsa-miR-5698, hsa-miR-6507-5p, hsa-miR-513c-3p, hsa-miR-6820-5p, hsa-miR-324-3p,
hsa-miR-1910-3p, hsa-miR-6875-3p, hsa-miR-583, hsa-miR-6730-3p, hsa-miR-6797-5p, hsa-miR-7109-5p, hsa-miR-30c-5p, hsa-miR-889-3p, hsa-miR-6086, hsa-miR-510-3p, hsa-miR-620, hsa-miR-3606-3p, hsa-miR-5006-3p, hsa-miR-1976, hsa-miR-4476, hsa-miR-3619-3p, hsa-miR-584-3p, hsa-miR-3163, hsa-miR-6893-3p, hsa-miR-2117, hsa-miR-642a-3p, hsa-miR-3202, hsa-miR-888-3p, hsa-miR-132-3p, hsa-miR-6809-3p,
hsa-miR-5195-5p, hsa-miR-6739-3p, hsa-miR-6133, hsa-miR-629-5p, hsa-miR-6505-3p, hsa-miR-676-5p, hsa-miR-544a, hsa-miR-106b-5p, hsa-miR-548g-5p, hsa-miR-27a-3p, hsa-miR-4725-3p, hsa-miR-3714, hsa-miR-6798-5p, hsa-miR-30d-3p, hsa-miR-5587-3p, hsa-miR-4277, hsa-miR-885-3p, hsa-miR-6769b-3p, hsa-miR-4496, hsa-miR-1-5p, hsa-miR-19b-3p, hsa-miR-5010-5p, hsa-miR-1199-5p, hsa-miR-301a-5p, hsa-miR-6870-5p,
hsa-miR-6895-3p, hsa-miR-3928-5p, hsa-miR-608, hsa-miR-3912-3p, hsa-miR-4728-5p, hsa-miR-210-3p, hsa-miR-432-5p, hsa-miR-6752-3p, hsa-miR-6842-5p, hsa-miR-589-3p, hsa-miR-5010-3p, hsa-miR-7156-5p, hsa-miR-6795-5p, hsa-miR-450a-1-3p, hsa-miR-27b-3p, hsa-miR-8089, hsa-miR-3170, hsa-miR-3681-3p, hsa-miR-4290, hsa-miR-17-5p, hsa-miR-30c-1-3p, hsa-miR-548ay-3p, hsa-miR-3180-3p, hsa-miR-623, hsa-miR-4273,
hsa-miR-3613-3p, hsa-miR-4665-5p, hsa-miR-7-5p, hsa-miR-412-3p, hsa-miR-330-5p, hsa-miR-501-5p, hsa-miR-3196, hsa-miR-33a-5p, hsa-miR-3945, hsa-miR-4659b-3p, hsa-miR-6892-3p, hsa-miR-4764-5p, hsa-miR-500b-3p, hsa-miR-6756-5p, hsa-miR-4261, hsa-miR-3183, hsa-miR-7162-3p, hsa-miR-4723-3p, hsa-miR-4268, hsa-miR-4671-3p, hsa-miR-4763-3p, hsa-miR-8072, hsa-miR-4254, hsa-miR-4265, hsa-miR-301b-3p,
hsa-miR-6865-3p, hsa-miR-4487, hsa-miR-6753-5p, hsa-miR-2276-5p, hsa-miR-6792-5p, hsa-miR-5689, hsa-miR-1207-5p, hsa-miR-3924, hsa-miR-186-5p, hsa-miR-3690, hsa-miR-26a-5p, hsa-miR-30b-5p, hsa-miR-143-3p, hsa-miR-6871-3p, hsa-miR-548aj-5p, hsa-miR-6839-3p, hsa-miR-3133, hsa-miR-4536-3p, hsa-miR-637, hsa-miR-374c-5p, hsa-miR-4753-3p, hsa-miR-4798-5p, hsa-miR-1249-5p, hsa-miR-539-5p, hsa-miR-548ap-3p,
hsa-miR-5588-5p, hsa-miR-4723-5p, hsa-miR-6127, hsa-miR-4271, hsa-miR-4659a-3p, hsa-miR-6740-3p, hsa-miR-2467-3p, hsa-miR-4728-3p, hsa-miR-548ae-3p, hsa-miR-185-5p, hsa-miR-6766-5p, hsa-miR-5683, hsa-miR-1256, hsa-miR-30a-3p, hsa-miR-6752-5p, hsa-miR-1-3p, hsa-miR-6088, hsa-miR-146a-5p, hsa-miR-34a-5p, hsa-miR-4296, hsa-miR-6890-3p, hsa-miR-7110-3p, hsa-miR-379-3p, hsa-miR-190a-3p, hsa-miR-761,
hsa-miR-328-5p, hsa-miR-4448, hsa-miR-4295, hsa-miR-4736, hsa-miR-4719, hsa-miR-4738-3p, hsa-miR-149-5p, hsa-miR-3662, hsa-miR-4654, hsa-miR-30e-3p, hsa-miR-6728-3p, hsa-miR-3140-3p, hsa-miR-4668-3p, hsa-miR-3173-5p, hsa-miR-4284, hsa-miR-4648, hsa-let-7b-3p, hsa-miR-3666, hsa-miR-6885-5p, hsa-miR-3675-3p, hsa-miR-8077, hsa-miR-539-3p, hsa-miR-4525, hsa-miR-192-5p, hsa-miR-582-3p,
hsa-miR-1272, hsa-miR-625-5p, hsa-miR-6889-5p, hsa-miR-128-3p, hsa-miR-454-3p, hsa-miR-1226-3p, hsa-miR-203a-3p, hsa-miR-24-3p, hsa-miR-6090, hsa-miR-4769-5p, hsa-miR-1270, hsa-miR-6772-3p, hsa-let-7a-3p, hsa-miR-607, hsa-miR-6783-5p, hsa-miR-6759-5p, hsa-miR-193a-3p, hsa-miR-517b-3p, hsa-miR-215-5p, hsa-miR-6878-5p, hsa-miR-5581-3p, hsa-miR-195-5p, hsa-miR-6887-5p, hsa-miR-522-3p, hsa-miR-1304-3p,
hsa-miR-6740-5p, hsa-miR-7850-5p, hsa-miR-216a-3p, hsa-miR-937-5p, hsa-miR-513a-3p, hsa-miR-493-3p, hsa-miR-651-3p, hsa-miR-589-5p, hsa-miR-6838-5p, hsa-miR-455-3p, hsa-miR-4694-3p, hsa-miR-6793-3p, hsa-miR-6832-3p, hsa-miR-578, hsa-let-7c-3p, hsa-miR-6731-5p, hsa-let-7f-2-3p, hsa-miR-4472, hsa-miR-3611, hsa-miR-593-3p, hsa-miR-548at-3p, hsa-miR-3960, hsa-miR-514a-3p, hsa-miR-15a-5p, hsa-miR-4762-5p,
hsa-miR-6511a-5p, hsa-miR-335-5p, hsa-miR-642b-3p, hsa-miR-146a-3p, hsa-miR-6770-5p, hsa-miR-545-5p, hsa-miR-615-5p, hsa-miR-8085, hsa-miR-6777-5p, hsa-miR-6130, hsa-miR-942-3p, hsa-miR-30c-2-3p, hsa-miR-3154, hsa-miR-101-3p, hsa-miR-7159-3p, hsa-miR-4516, hsa-miR-26b-5p, hsa-miR-517c-3p, hsa-miR-3150a-5p, hsa-miR-3942-3p, hsa-miR-6780b-5p, hsa-miR-485-3p, hsa-miR-3658, hsa-miR-5087, hsa-miR-6734-3p,
hsa-miR-204-5p, hsa-miR-4510, hsa-miR-130a-3p, hsa-miR-4303, hsa-miR-6755-5p, hsa-miR-1252-5p, hsa-miR-92a-2-5p, hsa-miR-34a-3p, hsa-miR-338-3p
